# imaginal disc fusion (GO:0046528)

Organism: Drosophila melanogaster
Source: FlyEnrichr library GO Biological Process GeneRIF Predicted zscore
Set type: genes predicted for the term from their co-expression with genes already linked to it

Genes (57):
en, Fas3, bowl, ec, ogre, fj, Chro, trn, CtBP, robo2, N, Dlish, mav, wls, Dcp-1, tkv, uif, vari, shg, Tollo, Cep135, Cbp80, Egfr, 18w, Act5C,
kkv, Lac, mth, Nrx-IV, dlp, rump, drl, fz, ihog, heph, ds, exd, sdk, wg, Cad99C, grh, Inx3, Doc2, Wnt5, nkd, sas, ft, ed, sinu, pzg,
Ser, fz2, ci, Delta, Inx2, esn, Gli
